Transcription factor: ZNF507 (zinc finger protein 507)
Species: Homo sapiens
Database: DoRothEA, low-confidence levels D and E
Confidence scale: A (highest, curated) to E (lowest, predicted from motifs or co-expression)

Confidence E, positive mode of regulation (475):
MIER3, MTMR4, ERCC4, SIRT1, RAD50, ZNF510, ANKIB1, ZNF197, ICE2, ATP6V1F, PDCD6IP, LEMD3, ZSCAN12, AASDHPPT, ASTE1, IPO8, PEX1, RAB11FIP2, TADA1, SUPT16H, TBCEL, FKTN, SCAF11, SIKE1, DDX20,
CHD6, NOL11, REV1, TMTC3, SP4, NEMF, ZNF430, MLH3, ZC3H8, OTUD6B, FAM120B, REST, ZNF41, SAXO6, TPR, DDX52, RIF1, FRS2, VIRMA, FNIP1, ZNF350, KLHL20, TOPBP1, ANGEL2, RPP14,
DHX29, ANKRD49, BDP1, PIK3C3, TRIM33, YLPM1, RPAP2, PALB2, UTP25, NUP160, TSN, THUMPD3, MBLAC2, TAF2, TNRC6B, ZFP30, TUBGCP5, NUP155, ZNF398, CDC27, RNMT, CEP295, VAPB, RSBN1L, AIRIM,
USP33, USP14, ARHGAP12, TRIP11, IBTK, CBLL1, WDR75, ZNF396, METTL16, GUF1, ATR, CILK1, PRKAA1, USP8, COG2, CEP120, NAE1, CUL5, RALGAPB, ZNF597, SCAF8, SART3, NR2C2, TASOR2, KRABD5,
RBM45, MED13, ZNF770, ZBTB26, TNPO1, SAAL1, SMC3, MYO9A, ICE1, NCBP1, GOSR1, DYNC1LI2, UBR2, HAUS6, LNPEP, ARID4B, C10orf88, UBE4A, GPATCH8, LMBRD2, BRWD3, FAM76B, ALKBH8, ZBTB6, ZNF12,
CTDSPL2, BCLAF1, FBXO3, KCTD18, RSBN1, LONP2, RBM27, GTF2H3, SETD6, CNOT7, RPRD1B, VPS36, PIKFYVE, ZBTB24, HMG20A, FBXW2, SMARCAD1, KLHL28, G2E3, ZCCHC4, TRIM23, NUDT21, GTPBP10, CASP8AP2, PTPN4,
TRAPPC11, TLK2, RANBP6, ZMYM2, TSTD2, THOC2, KRR1, NUP54, ZKSCAN8, CFAP418, SLU7, ZNF37A, ELMOD2, CCP110, EXOC1, MAPKAPK5, TRAPPC13, SRSF10, PRP4K, PROSER1, WDR36, GOPC, TRNT1, SMAD4, MIA3,
ESCO1, PRTG, ZNF740, TMEM209, ZNF701, CBX5, SLC25A46, MGA, KICS2, CDC40, BTBD7, COX11, PSMD5, PYROXD1, WDR35, SYNJ2BP, SLC30A6, ZNF24, UTP23, TNKS, EDRF1, POLI, MAP3K2, ZSCAN29, NOC3L,
ARID2, PPIP5K2, ZBTB44, EIF2B1, MASP2, ZNF644, GAPVD1, FUBP3, ZNF451, NDC1, ADNP, YTHDC2, ALG10B, RBSN, IPO9, MYSM1, DNAJB14, CDC23, TTC21B, USP16, POLK, TGFBRAP1, SENP1, STXBP5, TRAPPC8,
ZNF317, VMA21, SKIC3, SETDB1, VCPIP1, CCDC25, MFN1, ASH1L, INO80, COIL, PRPF40A, C21orf91, BRWD1, MAN1A2, DOP1A, TASOR, WRN, TYW3, FBXO38, FAM199X, XIAP, ZNF7, FOXJ3, NUP205, AKAP11,
RELCH, ZNF354C, ANKRD17, IREB2, PRPF38B, RICTOR, SMCR8, ZNF664, CENPC, NAA25, FAN1, RTTN, SECISBP2, LCOR, INO80D, ANAPC1, PPP4R3B, TOP2B, ZBTB41, NFX1, NOL8, NAA30, TGS1, CACUL1, RSPRY1,
UBP1, RBM26, THUMPD1, AQR, ATP6V0A2, TRMT13, ZNF800, PAXIP1, DIS3L, SLC35A3, DYRK1A, RAB3GAP2, AP4E1, ARFGEF2, MCPH1, PPHLN1, WAPL, CHD8, RABEP1, ZNF606, RC3H2, OBI1, U2SURP, KCNIP4, ZMYND11,
UFL1, ASB7, SLTM, VPS13B, HEATR1, TM2D1, EPC1, RBM41, SBNO1, SMAD5, MED23, KDM3B, QSER1, DNAJC24, MTMR9, THAP6, INTS2, ZMYM4, UTP20, C17orf75, ZNF148, GTF3C3, DPP8, ZNF326, PHF20L1,
TAF1, DDX42, RBBP4, TBK1, DHX36, WASHC4, ACVR2A, PPP6R3, ZNF791, ZNF708, PHC3, RCOR3, NKAPD1, PSIP1, FHIP2A, CCDC39, FEM1B, DIS3, ZNF397, APPBP2, TYW5, ZNF268, BRAP, SENP6, MTPAP,
RFX7, RMP64, GTF3C4, PGGT1B, NAA16, UPF2, ZNF264, KRIT1, ESF1, SECISBP2L, UBE3A, ZNF75A, TMEM161B, ZC3H14, SNX13, ZNF383, NOL9, AVL9, USP1, ATG2B, BIRC6, NIPBL, ZNF175, POLR3F, ZSCAN25,
ZNF33A, DCAF17, SOCS6, ZZZ3, DPY19L3, STAM2, WDR11, QTRT2, ERCC6L2, RBAK, SPDL1, USP45, DMXL1, DCP1A, CLOCK, FSAF1, NF1, DNM1L, ALS2, MON2, PKN2, CHD9, RABL3, ETAA1, NUP133,
THAP5, WDR33, SOS2, TMED8, USP47, FASTKD2, ZBTB43, PHIP, CEP350, TRPM7, ZNF280C, SREK1, ING3, SMAD2, FRYL, SLC25A36, API5, ZNF45, USF3, XPO4, BAZ2B, KANSL2, LTN1, BOD1L1, CCNT1,
TRIM44, THRAP3, ITCH, FAM217B, PHF3, ZNF302, GPALPP1, MDN1, SCYL3, CUL4A, RPS6KB1, COG3, TOGARAM1, TBP, UBXN4, SS18, METTL14, ZDHHC17, MIGA1, MTRR, BBIP1, MTX3, GORAB, TRMT5, SETD2,
TNRC6A, NOM1, ZC3H12C, ZNF292, PURB, DICER1, LATS1, TUBGCP3, FNDC3A, MPHOSPH10, FBXO30, CCDC186, DDX46, ZNF699, TMX3, CNOT6, XRN1, ZNF611, CDC14A, PTAR1, POLR2B, TPP2, NHLRC2, GNPDA2, GABPA
